Kinase: TYRO3 (TYRO3 protein tyrosine kinase)
Species: Homo sapiens
Database: KEA3, PIPs library
Content: binding partners predicted by PIPs

Interacting proteins (28):
CBL, CBLB, CSF1R, CSK, FLT1, FYN, GRAP, INSR, JAK2, KIT, LCK, LCP2, PDGFRB, PTK2B, SH2B3, SH2D1A, SH2D2A, SH3BP2, SLA, STAT1, STAT5A, STAT6, SYK, TUBA4A, TXK,
TYK2, WAS, ZAP70
